Relations of Homo sapiens TRAF7 in MSigDB transcription factor motif sets, through Pathway Commons

TRAF7 has its expression controlled by ELK1; IL10; TGIF1.